Organism: Homo sapiens
Source: Enrichr library BioPlanet 2019
Set type: genes taking part in a curated pathway
Resource: https://tripod.nih.gov/bioplanet/

Genes (30):
- PMAIP1 (phorbol-12-myristate-13-acetate-induced protein 1)
- DYNLL1 (dynein light chain LC8-type 1)
- BMF (Bcl2 modifying factor)
- BAK1 (BCL2 antagonist/killer 1)
- BCL2L11 (BCL2 like 11)
- DIABLO (diablo IAP-binding mitochondrial protein)
- E2F1 (E2F transcription factor 1)
- YWHAB (tyrosine 3-monooxygenase/tryptophan 5-monooxygenase activation protein beta)
- TFDP1 (transcription factor Dp-1)
- CASP7 (caspase 7)
- AKT1 (AKT serine/threonine kinase 1)
- CASP9 (caspase 9)
- BAD (BCL2 associated agonist of cell death)
- PPP3CC (protein phosphatase 3 catalytic subunit gamma)
- XIAP (X-linked inhibitor of apoptosis)
- CASP8 (caspase 8)
- BCL2 (BCL2 apoptosis regulator)
- NMT1 (N-myristoyltransferase 1)
- BID (BH3 interacting domain death agonist)
- APAF1 (apoptotic peptidase activating factor 1)
- BBC3 (BCL2 binding component 3)
- PPP3R1 (protein phosphatase 3 regulatory subunit B, alpha)
- GZMB (granzyme B)
- BAX (BCL2 associated X, apoptosis regulator)
- BCL2L1 (BCL2 like 1)
- TP53 (tumor protein p53)
- DYNLL2 (dynein light chain LC8-type 2)
- CYCS (cytochrome c, somatic)
- CASP3 (caspase 3)
- MAPK8 (mitogen-activated protein kinase 8)

Gene set: Apoptosis intrinsic pathway
